# Desmoplastic/nodular medulloblastoma

Organism: Homo sapiens
Source: Orphanet rare diseases and associated genes

Desmoplastic/nodular medulloblastoma is a histological variant of medulloblastoma, an embryonic malignancy, often located in one of the cerebellar hemispheres, occurring most frequently in adults and manifesting with symptoms such as vomiting and headache.

Associated genes (1):
- SUFU (SUFU negative regulator of hedgehog signaling): major susceptibility factor, PMID:21188540 PMID:22508808 PMID:12068298

Identifier: ORPHA:251863
Parent terms: is a Medulloblastoma
